Organism: Homo sapiens
Source: Enrichr library Virus-Host PPI P-HIPSTer 2020
Set type: human proteins that interact, or are predicted to interact, with a virus or viral protein
Resource: http://phipster.org/

Genes (67):
- TAP2 (transporter 2, ATP binding cassette subfamily B member)
- YWHAB (tyrosine 3-monooxygenase/tryptophan 5-monooxygenase activation protein beta)
- MSN (moesin)
- BARD1 (BRCA1 associated RING domain 1)
- NBN (nibrin)
- CSNK2A1 (casein kinase 2 alpha 1)
- TK1 (thymidine kinase 1)
- ESR1 (estrogen receptor 1)
- VARS1 (valyl-tRNA synthetase 1)
- PARP1 (poly(ADP-ribose) polymerase 1)
- EZR (ezrin)
- YWHAZ (tyrosine 3-monooxygenase/tryptophan 5-monooxygenase activation protein zeta)
- DIAPH1 (diaphanous related formin 1)
- IGF2BP1 (insulin like growth factor 2 mRNA binding protein 1)
- SRPK2 (SRSF protein kinase 2)
- FASLG (Fas ligand)
- PAXIP1 (PAX interacting protein 1)
- LIG4 (DNA ligase 4)
- TERF2 (telomeric repeat binding factor 2)
- NPM1 (nucleophosmin 1)
- YWHAE (tyrosine 3-monooxygenase/tryptophan 5-monooxygenase activation protein epsilon)
- APP (amyloid beta precursor protein)
- TARS1 (threonyl-tRNA synthetase 1)
- ECT2 (epithelial cell transforming 2)
- SHC1 (SHC adaptor protein 1)
- TRIB3 (tribbles pseudokinase 3)
- FN1 (fibronectin 1)
- TERF1 (telomeric repeat binding factor 1)
- CTNNB1 (catenin beta 1)
- ATM (ATM serine/threonine kinase)
- GRB2 (growth factor receptor bound protein 2)
- LRRK2 (leucine rich repeat kinase 2)
- PCBP2 (poly(rC) binding protein 2)
- YWHAQ (tyrosine 3-monooxygenase/tryptophan 5-monooxygenase activation protein theta)
- PFAS (phosphoribosylformylglycinamidine synthase)
- YWHAH (tyrosine 3-monooxygenase/tryptophan 5-monooxygenase activation protein eta)
- GSK3B (glycogen synthase kinase 3 beta)
- YWHAG (tyrosine 3-monooxygenase/tryptophan 5-monooxygenase activation protein gamma)
- BRDT (bromodomain testis associated)
- SQSTM1 (sequestosome 1)
- STAT3 (signal transducer and activator of transcription 3)
- VCP (valosin containing protein)
- UBD (ubiquitin like modifier D)
- ARHGEF4 (Rho guanine nucleotide exchange factor 4)
- BRCA1 (BRCA1 DNA repair associated)
- CDK2 (cyclin dependent kinase 2)
- HNRNPK (heterogeneous nuclear ribonucleoprotein K)
- HSP90AA1 (heat shock protein 90 alpha family class A member 1)
- SRC (SRC proto-oncogene, non-receptor tyrosine kinase)
- ITGA4 (integrin subunit alpha 4)
- BAG3 (BAG cochaperone 3)
- SMAD3 (SMAD family member 3)
- NCK1 (NCK adaptor protein 1)
- STAT1 (signal transducer and activator of transcription 1)
- VCAM1 (vascular cell adhesion molecule 1)
- ELAVL1 (ELAV like RNA binding protein 1)
- EGFR (epidermal growth factor receptor)
- LYN (LYN proto-oncogene, Src family tyrosine kinase)
- EVL (Enah/Vasp-like)
- PIK3R1 (phosphoinositide-3-kinase regulatory subunit 1)
- SUMO2 (small ubiquitin like modifier 2)
- SFN (stratifin)
- PCBP1 (poly(rC) binding protein 1)
- SUMO1 (small ubiquitin like modifier 1)
- CRK (CRK proto-oncogene, adaptor protein)
- CD8A (CD8 subunit alpha)
- PSMD4 (proteasome 26S subunit ubiquitin receptor, non-ATPase 4)

Set: Human papillomavirus 4 hypothetical protein
